Organism: Homo sapiens
Source: TISSUES (Jensen lab), knowledge channel; confidence from 1 to 5
Aspect: BrendaTissueOBO

Genes annotated directly: confidence 4, UniProtKB-RC (71):
- ABHD5 (abhydrolase domain containing 5, lysophosphatidic acid acyltransferase)
- ADCY3 (adenylate cyclase 3)
- AKAP8L (A-kinase anchoring protein 8 like)
- ANGPT2 (angiopoietin 2)
- ANO10 (anoctamin 10)
- ATIC (5-aminoimidazole-4-carboxamide ribonucleotide formyltransferase/IMP cyclohydrolase)
- AZIN2 (antizyme inhibitor 2)
- BMPR2 (bone morphogenetic protein receptor type 2)
- C1QTNF3 (C1q and TNF related 3)
- CALB1 (calbindin 1)
- CANT1 (calcium activated nucleotidase 1)
- CHRNA6 (cholinergic receptor nicotinic alpha 6 subunit)
- CHRNB3 (cholinergic receptor nicotinic beta 3 subunit)
- COX10 (cytochrome c oxidase assembly factor heme A:farnesyltransferase COX10)
- DCTN6 (dynactin subunit 6)
- EFS (embryonal Fyn-associated substrate)
- EML2 (EMAP like 2)
- EVL (Enah/Vasp-like)
- GBGT1 (globoside alpha-1,3-N-acetylgalactosaminyltransferase 1 (FORS blood group))
- GFRA1 (GDNF family receptor alpha 1)
- GFRA3 (GDNF family receptor alpha 3)
- GM2A (ganglioside GM2 activator)
- GSS (glutathione synthetase)
- HPGDS (hematopoietic prostaglandin D synthase)
- JMY (junction mediating and regulatory protein, p53 cofactor)
- KCNMA1 (potassium calcium-activated channel subfamily M alpha 1)
- KCTD18 (potassium channel tetramerization domain containing 18)
- KIF1B (kinesin family member 1B)
- KLF4 (KLF transcription factor 4)
- LANCL3 (LanC like family member 3)
- LMBRD1 (LMBR1 domain containing 1)
- LSM1 (LSM1 homolog, mRNA degradation associated)
- MAPKAP1 (MAPK associated protein 1)
- MDH1 (malate dehydrogenase 1)
- MLH1 (mutL homolog 1)
- NDUFS1 (NADH:ubiquinone oxidoreductase core subunit S1)
- NOTO (notochord homeobox)
- OMA1 (OMA1 zinc metallopeptidase)
- PDE4C (phosphodiesterase 4C)
- PIP4P1 (phosphatidylinositol-4,5-bisphosphate 4-phosphatase 1)
- PTPRR (protein tyrosine phosphatase receptor type R)
- RASGEF1A (RasGEF domain family member 1A)
- RBM4B (RNA binding motif protein 4B)
- RBP7 (retinol binding protein 7)
- ROM1 (retinal outer segment membrane protein 1)
- RSL1D1 (ribosomal L1 domain containing 1)
- S1PR1 (sphingosine-1-phosphate receptor 1)
- SDHA (succinate dehydrogenase complex flavoprotein subunit A)
- SLC16A4 (solute carrier family 16 member 4)
- SLC18A2 (solute carrier family 18 member A2)
- SOX14 (SRY-box transcription factor 14)
- SPRY2 (sprouty RTK signaling antagonist 2)
- SUN1 (Sad1 and UNC84 domain containing 1)
- TAF13 (TATA-box binding protein associated factor 13)
- TARDBP (TAR DNA binding protein)
- TDRD5 (tudor domain containing 5)
- THAP10 (THAP domain containing 10)
- TMEM220 (transmembrane protein 220)
- TOR1A (torsin family 1 member A)
- TRAF1 (TNF receptor associated factor 1)
- UBE2F (ubiquitin conjugating enzyme E2 F (putative))
- UBE4B (ubiquitination factor E4B)
- UFL1 (UFM1 specific ligase 1)
- VASP (vasodilator stimulated phosphoprotein)
- VMA22 (vacuolar ATPase assembly factor VMA22)
- ZNF34 (zinc finger protein 34)
- ZNF439 (zinc finger protein 439)
- ZNF442 (zinc finger protein 442)
- ZNF584 (zinc finger protein 584)
- ZNG1B (Zn regulated GTPase metalloprotein activator 1B)
- ZSCAN1 (zinc finger and SCAN domain containing 1)

Term: substantia nigra
The substantia nigra is located in the mesencephalon (mid brain) region of the brain. It is part of the basal ganglia.
Identifier: BTO:0000143
Parent terms: part of midbrain; part of basal ganglion
